ARHGEF33 (Homo sapiens): relations recorded in curated interaction databases

ARHGEF33 interacts with BRD4 (BioGRID) [PMID 31753913]; CCDC22 (IntAct/BioGRID) [PMID 26496610]; RNF123 (BioGRID) [PMID 29676528].